microRNA set: positive regulation of oxidative phosphorylation (GO:1903862)
Species: Homo sapiens
Database: miEAA, GO Annotations indirect mature

microRNAs (24):
hsa-miR-361-5p hsa-miR-361-3p hsa-miR-26b-5p hsa-miR-18b-5p hsa-miR-1296-5p hsa-miR-4768-3p hsa-miR-4433a-3p hsa-miR-1301-3p hsa-miR-3125 hsa-miR-4735-3p hsa-miR-383-5p hsa-miR-222-3p hsa-miR-935 hsa-miR-3916 hsa-miR-4772-5p hsa-miR-124-3p hsa-miR-100-5p hsa-miR-335-5p hsa-miR-6859-5p hsa-miR-296-3p hsa-miR-3185 hsa-miR-18a-5p hsa-miR-615-3p hsa-miR-196a-5p
